# ML3403

Organism: Homo sapiens
Source: Probes & Drugs

Targets (4):
- MAPK11 (mitogen-activated protein kinase 11): biochemical pActivity 6.21; cellular pActivity 6.8
- MAPK12 (mitogen-activated protein kinase 12): biochemical pActivity 6.21; cellular pActivity 6.8
- MAPK13 (mitogen-activated protein kinase 13): biochemical pActivity 6.21; cellular pActivity 6.8
- MAPK14 (mitogen-activated protein kinase 14): biochemical pActivity 6.21; cellular pActivity 6.8
